segmental plate
Danio rerio, FishEnrichr library Phenotype GeneRIF Predicted zscore

Set type: genes predicted for the term from their co-expression with genes already linked to it

Genes (95):
crabp2b, ccn2a, snai1a, id1, gata2a, mespbb, tbx16l, sfrp1a, leo1, fgf8a, olig4, fbl, bmp2b, egf, bms1, apela, her12, cers2b, gsc, hes6, sae1, mgp, selenoh, plod1a, sox11a,
smarca4a, arf5, rax, qkia, wnt16, ewsr1a, foxa3, her1, dvl2, ssrp1a, gpc4, rbmx, yap1, etv4, rasl11b, snu13b, ripply1, cyp26a1, nop10, fgfr3, hdac1, col9a1b, sec31a, ihhb, elavl1a,
znf703, hes3, ror2, abcc6a, cdh2, otx2a, foxc1a, her7, entpd5a, pbx4, sema3d, her2, efnb2b, gar1, cdkn1ca, metap2b, meox1, her8a, fzd7a, myf5, fzd8a, hspb1, lft1, sparc, cdx4,
ryk, wls, etv5b, dpy30, shhb, vangl2, alcamb, dld, foxi1, ddx39ab, nog1, slc43a1a, wnt5b, tbxta, foxa2, nrarpa, cdx1a, ccnd1, psenen, smo
